Blood pressure
Homo sapiens, Harmonizome dataset GWAS Catalog SNP-Phenotype Associations

PRESSURE of the BLOOD on the ARTERIES and other BLOOD VESSELS. (Experimental Factor Ontology, EFO_0004325)

Link: https://www.ebi.ac.uk/gwas/search?query=Blood pressure
Set type: phenotype
Association: gene-phenotype associations by manual GWAS curation
Measurement: genetic association by data aggregation from genome-wide association and other genetic association studies

Genes (45):
- HECTD4 (HECT domain E3 ubiquitin protein ligase 4)
- ATXN2 (ataxin 2)
- ATP2B1 (ATPase plasma membrane Ca2+ transporting 1)
- CABCOCO1 (ciliary associated calcium binding coiled-coil 1)
- CACNB2 (calcium voltage-gated channel auxiliary subunit beta 2)
- MTHFR (methylenetetrahydrofolate reductase)
- NT5C2 (5'-nucleotidase, cytosolic II)
- CSK (C-terminal Src kinase)
- GOSR2 (golgi SNAP receptor complex member 2)
- ULK4 (unc-51 like kinase 4)
- MECOM (MDS1 and EVI1 complex locus)
- H1-6 (H1.6 linker histone, cluster member)
- ZNF831 (zinc finger protein 831)
- LOC101927697
- PLEKHG1 (pleckstrin homology and RhoGEF domain containing G1)
- SLC39A8 (solute carrier family 39 member 8)
- CASZ1 (castor zinc finger 1)
- SOX6 (SRY-box transcription factor 6)
- ARHGAP42 (Rho GTPase activating protein 42)
- CDH13 (cadherin 13)
- CCN3 (cellular communication network factor 3)
- PLCE1 (phospholipase C epsilon 1)
- CAPZA1 (capping actin protein of muscle Z-line subunit alpha 1)
- FES (FES proto-oncogene, tyrosine kinase)
- PLEKHA7 (pleckstrin homology domain containing A7)
- MAP4 (microtubule associated protein 4)
- PHACTR1 (phosphatase and actin regulator 1)
- STK39 (serine/threonine kinase 39)
- ZNF652 (zinc finger protein 652)
- NPR3 (natriuretic peptide receptor 3)
- NXN (nucleoredoxin)
- GUCY1A1 (guanylate cyclase 1 soluble subunit alpha 1)
- CAND1.11 (uncharacterized LOC100130460)
- DAPK1 (death associated protein kinase 1)
- KLHL32 (kelch like family member 32)
- MYO16 (myosin XVI)
- FHIT (fragile histidine triad diadenosine triphosphatase)
- LOC100506532 (uncharacterized LOC100506532)
- KCNMA1 (potassium calcium-activated channel subfamily M alpha 1)
- CYP17A1 (cytochrome P450 family 17 subfamily A member 1)
- LOC101927845 (uncharacterized LOC101927845)
- CNTN4 (contactin 4)
- CAMK4 (calcium/calmodulin dependent protein kinase IV)
- GPATCH2L (G-patch domain containing 2 like)
- MOV10 (Mov10 RNA helicase)
